negative regulation of dopamine secretion (GO:0033602)
Mus musculus, miEAA, GO Annotations indirect mature

microRNAs (44):
mmu-miR-7b-5p, mmu-miR-696, mmu-miR-741-3p, mmu-miR-466m-3p, mmu-miR-882, mmu-miR-3110-5p, mmu-miR-30e-5p, mmu-miR-466d-5p, mmu-miR-511-3p, mmu-miR-466e-5p, mmu-miR-466l-5p, mmu-miR-466f-3p, mmu-let-7b-5p, mmu-miR-340-5p, mmu-miR-758-3p, mmu-miR-3572-3p, mmu-miR-362-3p, mmu-miR-466k, mmu-miR-466p-5p, mmu-miR-541-5p, mmu-miR-3092-3p, mmu-miR-9-5p, mmu-miR-1187, mmu-miR-466i-5p, mmu-miR-5125,
mmu-miR-467f, mmu-miR-324-3p, mmu-miR-185-5p, mmu-miR-19b-3p, mmu-miR-1198-5p, mmu-miR-669f-3p, mmu-miR-17-5p, mmu-miR-329-3p, mmu-miR-466a-5p, mmu-miR-1971, mmu-miR-181a-5p, mmu-miR-3473a, mmu-miR-301b-3p, mmu-miR-15a-5p, mmu-miR-1981-5p, mmu-miR-466o-3p, mmu-miR-425-5p, mmu-miR-149-5p, mmu-miR-466i-3p
